Organism: Homo sapiens
Source: Probes & Drugs

Targets (5):
- CYP3A4 (cytochrome P450 family 3 subfamily A member 4): biochemical pActivity 6.25
- SCN8A (sodium voltage-gated channel alpha subunit 8): biochemical pActivity 6.7; cellular pActivity 6.7
- CYP2C9 (cytochrome P450 family 2 subfamily C member 9): biochemical pActivity 6.29
- SCN2A (sodium voltage-gated channel alpha subunit 2): biochemical pActivity 6.56; cellular pActivity 6.56
- SCN9A (sodium voltage-gated channel alpha subunit 9): biochemical pActivity 7.69; cellular pActivity 7.68

Compound: PD190703
